Transcription factor: SNAI3 (snail family transcriptional repressor 3)
Species: Homo sapiens
Database: ChEA3 tissue library, colon
Content: genes co-expressed with the factor in samples of this tissue

Co-expressed genes (300):
CDKN2D, OPRL1, FGD3, RGS19, C19orf38, CFP, RNF166, S1PR4, SH2B2, FRAT1, ZDHHC18, FCHO1, PSTPIP1, ARRB2, SAP25, FUT7, ICAM3, SELPLG, FGR, C11orf21, LRRC25, TSPAN32, FAM78A, R3HDM4, ADAM8,
RGS14, PIK3CD, NFE2, KCNAB2, NRGN, CORO1A, NCF1B, WAS, PILRA, OSCAR, DPEP2, NCF1C, AC018755.18, ARHGAP45, ABCA7, SNN, NFAM1, ITGAM, SLC25A37, GPSM3, NCF1, ARHGAP9, MYO1F, PTCRA, OLIG1,
PANX2, FMNL1, MYO1G, SPI1, PVRIG, BIN2, FOLR3, IL27RA, LST1, ABTB1, TREML1, XKR8, CMTM2, ZNF467, PHOSPHO1, GLT1D1, ITGB2, NCF2, APBB1IP, ANKRD13D, RAB3D, SUSD3, SELL, LILRA2, CTSW,
ARMH1, ARHGAP30, TUBB1, CYTH4, RASGRP4, GZMM, TBC1D10C, PLCB2, IRF5, MNDA, SIGLEC5, LIMD2, LSP1, LPAR2, RPL7AP64, RASGRP2, ARHGAP25, RIPOR2, HRH2, SIPA1, RP4-669L17.8, AGER, KLRF1, DEF6, CNPY3,
PCP2, CX3CR1, PPM1M, PRAM1, CLEC12A, MLC1, SIRPB2, GP9, C16orf54, ACRBP, TMEM71, TRAF3IP3, SH2D1B, LILRA1, SOWAHD, PPBP, RARA, RAB37, TCF7, SLC46A2, GATA1, HAL, RAC2, PTPN6, GPR27,
CXCR1, OR52K3P, LY6G6F, TRBV7-9, HCK, TIGD3, TREML2, AC011380.8, TRAV14DV4, NHLRC4, FPR1, RGS18, TRBV4-1, S1PR5, ITGA2B, FES, CYFIP2, CD37, LCK, NOD2, ANXA2R, CXCR2, JAML, LTB, RP11-1094M14.8,
CD300C, ATG16L2, RIN3, RP11-34P13.15, GCA, TRAV8-1, CCM2, GRK6, COTL1, SEMA4D, LILRA6, TRGC1, TRAT1, TRDC, FCN1, ARHGEF1, CEACAM4, TRBV6-6, ALOX5, LAT2, ST20, FCMR, CD7, RP11-330H6.5, ADCY7,
ADGRE3, GPR25, HVCN1, CD300LF, LTB4R, DDX11L10, AGAP2, SIRPB1, HK3, THEMIS2, TRAV12-1, VSIR, TRAV8-4, LILRB3, P2RY13, NCR3, CCR3, ARHGDIB, CLEC4A, TRAV21, CDC42SE1, ITGAL, TLR8, STK10, DOK2,
LINGO3, TBX21, ITGAX, ITGB7, HLA-C, RP11-321E2.5, ROPN1L, XPO6, LAT, TTC24, GRAP2, ADGRG3, PARVG, MMP25, VNN2, MSX2P1, NECAB2, LLNLF-173C4.1, TNFRSF10C, FCGR3A, RHOG, BCL11B, PIK3R5, CD3E, GYPC,
CLEC12B, SASH3, IL2RB, SIGLEC9, LILRB2, IL17RA, VAV1, TMEM121B, LILRA5, PADI4, YPEL3, ZNF890P, FAM157A, CSF3R, MAP3K7CL, LLNLF-173C4.2, CD300A, IPCEF1, SSTR3, RGL4, CSTA, LRCH4, PLCH2, SHKBP1, SH2D2A,
LYSMD2, RASAL3, MOB3A, TMC8, ARAP1, TIPE2, RP11-229P13.27, IMPDH1, GMFG, MAL, PTPRCAP, TCAP, DOK3, TRGC2, DHRS13, CCR7, SOFU1, LAPTM5, NLRC4, MYBPC3, FYB1, GIMAP1-GIMAP5, TRAV6, PISD, CD300LB,
SH2D3C, CSK, CD247, GP1BB, FGFBP2, TRBC1, DGKZ, TRAV12-2, TRBC2, MRTFA, LCP1, CD48, CD6, HCLS1, MATK, SLC12A9, TSC22D4, BCL6, EOMES, TRGV10, LYL1, TRGV9, NME8, PPP1R18, LRRK2
